Organism: Homo sapiens
Source: Enrichr library Rare Diseases GeneRIF ARCHS4 Predictions
Set type: genes associated with a disease
Resource: https://www.ncbi.nlm.nih.gov/gene/about-generif

Genes (200):
A2M, ABTB1, AC018755.18, ACSL1, ADA2, ADAM8, ADAMTSL4, ADAP2, ADCY7, ADGRE2, ADGRE3, ALOX5, AOAH, AP5B1, APOBR, AQP9, ARAP1, ARHGAP26, ARHGAP27, ARHGAP30, ARRB2, ASAH1, ATP6V1B2, BCL6, C1RL,
C2, C3AR1, C5AR1, CCR1, CD14, CD300LB, CD302, CD4, CD68, CEACAM3, CEBPB, CFLAR, CFP, CHST15, CLEC4E, CLEC7A, CPPED1, CR1, CSF1R, CSF2RB, CTDSP1, CTSH, CTSS, CXCL16, CXCR2,
CYBB, CYP27A1, CYP4F3, CYTH4, DENND3, DOCK8, DYSF, EHBP1L1, EMILIN2, EVI2B, FCGR1A, FCGR1BP, FCGR2C, FCGR3A, FCGRT, FGL2, FGR, FMNL1, FPR1, FPR2, GAA, GK, GLT1D1, GMIP, H6PD,
HCK, HK3, HLA-E, HNMT, HRH2, IFNGR1, IFNGR2, IGF2R, IGSF6, IL13RA1, IL17RA, IL1R2, IL6R, IQSEC1, ITGAM, ITGAX, ITM2B, KCNE3, KDM6B, KHNYN, LAPTM5, LCP1, LILRA1, LILRA2, LILRA5,
LILRA6, LILRB2, LILRB3, LIPN, LITAF, LRP10, LRRC25, LRRK2, LYN, MAN2B1, MAP3K3, MEFV, MEGF9, MGAT1, MNDA, MPEG1, MS4A7, MXD1, MYO1F, MYO9B, NADK, NAMPT, NBEAL2, NCF1B, NCF2,
NCKAP1L, NFAM1, NIBAN1, NLRC4, NLRP12, NOD2, NPL, OGFRL1, OSCAR, P2RY13, PIK3AP1, PIK3R5, PILRA, PLBD1, PLCB2, PLEKHO2, PLXDC2, PLXNC1, PPM1M, PRKCD, PSAP, PTAFR, PTPRE, PTPRJ, RASGRP4,
RASSF2, RNF149, RPS6KA1, SIGLEC14, SIGLEC5, SIGLEC9, SIRPA, SIRPB1, SIRPB2, SLC11A1, SLC12A6, SLC12A9, SLC15A3, SLC37A2, SLC43A2, SLC46A2, SLC6A6, SLCO2B1, SMAP2, SORL1, SPI1, SSH2, STAT6, STEAP4, STK40,
STX11, SUSD6, TBXAS1, TCIRG1, TEP1, TGOLN2, THEMIS2, TLR1, TLR2, TLR6, TLR8, TMBIM1, TMEM127, TMEM154, TNFRSF10C, TNFRSF1B, TOM1, TREM1, TREML4, TYMP, VASP, VNN2, VSIR, WAS, ZDHHC18

Set: Amaurosis fugax
